Organism: Homo sapiens
Source: miEAA, miRBase Seed family mature

microRNAs (2):
hsa-miR-635 hsa-miR-6774-5p

microRNA set: CUUGGGC
